Gene list: TG(22:5(4Z,7Z,10Z,13Z,16Z)/22:0/20:4(8Z,11Z,14Z,17Z))
Species: Homo sapiens
Database: Harmonizome dataset HMDB Metabolites of Enzymes
Link: http://www.hmdb.ca/metabolites/HMDB54952
Set type: metabolite
Association: protein-metabolite associations by manual literature curation
Measurement: association by literature curation

Genes (34):
APOA1 APOA4 APOA5 APOB APOC3 APOE CD36 CEL CES1 CETP CPT1A CPT1B CPT2 DGAT1 DGAT2 LIPA LIPC LIPE LIPF LIPG LPL MGLL MOGAT1 MOGAT2 MOGAT3
MTTP P4HB PLB1 PNLIP PNLIPRP1 PNLIPRP2 PNPLA3 PNPLA4 SLC27A1
